cuticle development (GO:0042335)
Drosophila melanogaster, FlyEnrichr library GO Biological Process GeneRIF Predicted zscore

Set type: genes predicted for the term from their co-expression with genes already linked to it

Genes (69):
AGO1, Atg1, bou, brat, Cad96Ca, Cad99C, CBP, chif, chm, chn, ck, crb, CtBP, Delta, Drep2, Duox, dyl, E23, EcR, ed, esn, ewg, exp, Fas3, fw,
fz, G9a, grh, Gug, hbs, Inx2, Jarid2, jing, jvl, Kdm5, kkv, Lrt, m, mahe, mid, Nep2, noc, nompA, Nost, Nrg, numb, ogre, Osi21, pcs, Ptp10D,
RhoGAPp190, rt, S, sdk, Set8, shg, skd, sn, ssp2, stan, stx, Sxl, Tnks, trn, Ubr3, uif, wde, wus, zld
